# oxidoreductase activity, acting on metal ions, NAD or NADP as acceptor

Organism: Sus scrofa
Source: Gene Ontology annotations
Aspect: molecular function
Evidence codes: IEA electronic annotation

Catalysis of an oxidation-reduction in which the metal ion is reduced and NAD+ or NADP+ acts as an electron acceptor.

Genes annotated directly (1):
- MTRR (5-methyltetrahydrofolate-homocysteine methyltransferase reductase): enables, IEA

Further genes annotated to more specific terms (3):
MMACHC, STEAP3, STEAP4

Identifier: GO:0016723
Parent terms: is a oxidoreductase activity, acting on metal ions
Child terms with annotated genes: cupric reductase (NADH) activity (2); [methionine synthase] reductase (NADPH) activity (1); cyanocobalamin reductase (cyanide-eliminating) (NADP+) activity (1); ferric iron reductase activity (2)
